Organism: Homo sapiens
Source: Human Phenotype Ontology gene annotations

Genes with this phenotype in their diseases (13):
- ALMS1 (ALMS1 centrosome and basal body associated protein): Alström syndrome (ORPHA:64, occasional)
- AMBN (ameloblastin): amelogenesis imperfecta type 1F (OMIM:616270, 1/1)
- CNNM4 (cyclin and CBS domain divalent metal cation transport mediator 4): Jalili syndrome (ORPHA:1873, very frequent)
- COL17A1 (collagen type XVII alpha 1 chain): Localized junctional epidermolysis bullosa (ORPHA:251393, frequent)
- FAM20A (FAM20A golgi associated secretory pathway pseudokinase): Enamel-renal syndrome (ORPHA:1031, very frequent)
- HRAS (HRas proto-oncogene, GTPase): linear nevus sebaceous syndrome (OMIM:163200)
- ITGB4 (integrin subunit beta 4): Localized junctional epidermolysis bullosa (ORPHA:251393, frequent)
- KCNJ2 (potassium inwardly rectifying channel subfamily J member 2): Andersen-Tawil syndrome (ORPHA:37553, occasional)
- KCNJ5 (potassium inwardly rectifying channel subfamily J member 5): Andersen-Tawil syndrome (ORPHA:37553, occasional)
- KRAS (KRas proto-oncogene, GTPase): linear nevus sebaceous syndrome (OMIM:163200)
- NRAS (NRAS proto-oncogene, GTPase): linear nevus sebaceous syndrome (OMIM:163200)
- ROGDI (rogdi atypical leucine zipper): Amelocerebrohypohidrotic syndrome (ORPHA:1946, very frequent)
- SLC13A5 (solute carrier family 13 member 5): Amelocerebrohypohidrotic syndrome (ORPHA:1946, very frequent)

Further genes annotated to more specific terms (17):
DLX3 DSPP ENAM GALNS GATA1 GLB1 HMBS ITGB6 KLK4 KRT14 MMP20 PTBP1 RELT SATB1 SLC24A4 UROD UROS

Phenotype: Abnormality of dental color
A developmental defect of tooth color.
Identifier: HP:0011073
Synonyms: Abnormality of dental colour; Abnormality of dental shade; Abnormality of tooth color; Abnormality of tooth colour; Abnormality of tooth shade
Parent terms: is a Abnormality of dental structure
Child terms with annotated genes: Grayish enamel (2); Yellow-brown discoloration of the teeth (16); Erythrodontia (3)
